# positive regulation of cap-dependent translational initiation

Organism: Bos taurus
Source: Gene Ontology annotations
Aspect: biological process
Evidence codes: ISS sequence or structural similarity

Any process that activates or increases the frequency, rate or extent of cap-dependent translational initiation.

Genes annotated directly (1):
- PKP1 (plakophilin 1): involved in, ISS

Identifier: GO:1903676
Synonyms: up regulation of cap-dependent translational initiation; up-regulation of cap-dependent translational initiation; upregulation of cap-dependent translational initiation
Parent terms: is a regulation of cap-dependent translational initiation; is a positive regulation of cytoplasmic translational initiation
Regulates: positively regulates cap-dependent translational initiation
